# fatty acyl-CoA hydrolase activity

Organism: Arabidopsis thaliana
Source: Gene Ontology annotations
Aspect: molecular function
Evidence codes: EXP inferred from experiment; IBA biological aspect of ancestor; IDA direct assay; IEA electronic annotation; ISS sequence or structural similarity

Catalysis of the reaction: a fatty acyl-CoA + H2O = a fatty acid + CoA + H+.

Genes annotated directly (5):
- AT1G01710 (acyl-CoA thioesterase II): enables, EXP PMID:11171266; IDA PMID:14660652; IEA; IBA
- AT3G16175 (Thioesterase superfamily protein): enables, IEA
- AT4G00520 (Acyl-CoA thioesterase family protein): enables, IEA; ISS; IBA
- AT5G48370 (Thioesterase/thiol ester dehydrase-isomerase superfamily protein): enables, IBA
- pPLAIIIbeta (patatin-like protein 6): enables, IDA PMID:21447788

Genes annotated directly: enables, IEA; IBA (4):
AT1G04290 AT1G52191 AT2G29590 AT3G61200

Further genes annotated to more specific terms (8):
AT2G30650, AT4G13360, CHY1, AT1G06550, AT3G24360, AT4G31810, AT3G60510, AT2G30660

Identifier: GO:0047617
Synonyms: acyl-CoA thioesterase activity; acyl-CoA thiolesterase activity
Parent terms: is a acyl-CoA hydrolase activity
Child terms with annotated genes: medium-chain fatty acyl-CoA hydrolase activity (2); long-chain fatty acyl-CoA hydrolase activity (2); short-chain fatty acyl-CoA hydrolase activity (8)
